# Reissner's fiber

Organism: Danio rerio
Source: ZFIN single-gene phenotypes, by affected structure or process
Aspect: zebrafish anatomy

Thread-like fibrous aggregation of secreted molecules extending from the subcommissural organ (SCO) through the ventricular system and central canal to the end of the spinal cord.

Genes whose perturbation gives this phenotype (12):
- ccdc57 (coiled-coil domain containing 57): (absence of anatomical entity) ccdc57<ouc2034/ouc2034> ZDB-PUB-230303-42; (structurally discontinuous) ccdc57<ouc2034/ouc2034> ZDB-PUB-230303-42; (decreased thickness) ccdc57<ouc2034/ouc2034> ZDB-PUB-230303-42
- cfap298 (cilia and flagella associated protein 298): (malformed) cfap298<tm304/tm304> ZDB-PUB-180731-1; (spatial pattern) cfap298<tm304/tm304> ZDB-PUB-180731-1; (decreased amount) cfap298<tm304/tm304> ZDB-PUB-180731-1
- chl1a (cell adhesion molecule L1 like a): (absent) sqet27Et + MO1-chl1a (AB) ZDB-PUB-200910-9; (absent) sqet33mi2AEt + MO1-chl1a (AB) ZDB-PUB-200910-9; (partially broken) sqet33mi2AEt + MO4-chl1a (AB) ZDB-PUB-200910-9; 1 more
- dnah10 (dynein axonemal heavy chain 10): (disassembled) dnah10<ut28/ut28> (AB) ZDB-PUB-211217-15
- dzip1 (DAZ interacting zinc finger protein 1): (decreased amount) dzip1<ts294e/ts294e> ZDB-PUB-180731-1; (spatial pattern) dzip1<ts294e/ts294e> ZDB-PUB-180731-1; (malformed) dzip1<ts294e/ts294e> ZDB-PUB-180731-1
- ift54 (intraflagellar transport 54): (malformed) traf3ip1<tp49d/tp49d> ZDB-PUB-180731-1; (spatial pattern) traf3ip1<tp49d/tp49d> ZDB-PUB-180731-1; (decreased amount) traf3ip1<tp49d/tp49d> ZDB-PUB-180731-1
- ift88 (intraflagellar transport 88 homolog): (spatial pattern) ift88<tz288/tz288> ZDB-PUB-180731-1; (malformed) ift88<tz288/tz288> ZDB-PUB-180731-1
- katnb1 (katanin regulatory subunit B1): (mislocalised) katnb1<mh102/mh102> ZDB-PUB-220920-11
- kif6 (kinesin family member 6): (disassembled) kif6<gw326/gw326> ZDB-PUB-200511-2
- odad3 (outer dynein arm docking complex subunit 3): (absent) odad3<ts272/ts272> ZDB-PUB-200511-1
- sspo (SCO-spondin): (disassembled) sspo<stl297/stl297> ZDB-PUB-200511-2; (hypoplastic) sspo<stl297/stl297> ZDB-PUB-200511-2; (absent) sspo<icm13/icm13> ZDB-PUB-180731-1; 3 more
- vangl2 (VANGL planar cell polarity protein 2): (malformed) vangl2<hsc170Tg/hsc170Tg>; hsc105bTg/+; hsc185Tg/+ (TU) ZDB-PUB-220925-2

Identifier: ZFA:0005906
Parent terms: is a anatomical entity; is a portion of tissue; part of central canal
